# Organelle Biogenesis And Maintenance

Organism: Homo sapiens
Source: Enrichr library Reactome Pathways 2024
Set type: genes taking part in a curated pathway
Resource: https://reactome.org/download-data

Genes (295):
ACSS2 ACTR1A AHI1 AKAP9 ALAS1 ALMS1 APOO APOOL ARF4 ARL13B ARL3 ARL6 ASAP1 ATAT1 ATF2 ATP5F1A ATP5F1B ATP5F1C ATP5F1D ATP5F1E ATP5MC1 ATP5MC2 ATP5MC3 ATP5ME ATP5MF
ATP5MG ATP5MJ ATP5MK ATP5PB ATP5PD ATP5PF ATP5PO B9D1 B9D2 BBIP1 BBS1 BBS10 BBS12 BBS2 BBS4 BBS5 BBS7 BBS9 C2CD3 CALM1 CAMK4 CARM1 CC2D2A CCP110 CCT2
CCT3 CCT4 CCT5 CCT8 CDK1 CDK5RAP2 CEP131 CEP135 CEP152 CEP162 CEP164 CEP192 CEP250 CEP290 CEP41 CEP43 CEP57 CEP63 CEP70 CEP72 CEP76 CEP78 CEP83 CEP89 CEP97
CETN2 CHCHD3 CHCHD6 CHD9 CKAP5 CLASP1 CNGA2 CNGA4 CNGB1 CNTRL CPAP CREB1 CREBBP CRTC1 CRTC2 CRTC3 CSNK1D CSNK1E CYCS CYS1 DCTN1 DCTN2 DCTN3 DMAC2L DNAJC11
DYNC1H1 DYNC1I2 DYNC2H1 DYNC2I1 DYNC2I2 DYNC2LI1 DYNLL1 DYNLL2 DYNLRB1 DYNLRB2 DYNLT2 DYNLT2B DYNLT5 ESRRA EXOC1 EXOC2 EXOC3 EXOC4 EXOC5 EXOC6 EXOC7 EXOC8 FBF1 GABPA GABPB1
GBF1 GLUD1 GLUD2 HAUS1 HAUS2 HAUS3 HAUS4 HAUS5 HAUS6 HAUS7 HAUS8 HCFC1 HDAC3 HDAC6 HELZ2 HSP90AA1 HSPA9 IDH2 IFT122 IFT140 IFT172 IFT20 IFT22 IFT25 IFT27
IFT38 IFT43 IFT46 IFT52 IFT54 IFT56 IFT57 IFT70A IFT70B IFT74 IFT80 IFT81 IFT88 IMMT INPP5E IQCB1 KIF17 KIF24 KIF3A KIF3B KIF3C KIFAP3 LZTFL1 MAPK11 MAPK12
MAPK14 MAPRE1 MARK4 MCHR1 MED1 MEF2C MEF2D MICOS10 MICOS13 MKKS MKS1 MT-ATP6 MT-ATP8 MTERF1 MTX1 MTX2 NCOA1 NCOA2 NCOA6 NCOR1 NDE1 NEDD1 NEK2 NINL NPHP1
NPHP3 NPHP4 NR1D1 NRF1 ODF2 OFD1 PAFAH1B1 PCM1 PCNT PDE6D PERM1 PKD1 PKD2 PLK1 PLK4 POLG2 POLRMT PPARA PPARGC1A PPARGC1B PPP2R1A PPRC1 PRKAA2 PRKAB1 PRKAB2
PRKACA PRKAG1 PRKAG2 PRKAG3 PRKAR2B RAB11A RAB11FIP3 RAB3IP RAB8A RHO RP2 RPGRIP1L RXRA SAMM50 SCLT1 SDCCAG8 SEPTIN2 SFI1 SIRT3 SIRT4 SIRT5 SMARCD3 SMO SOD2 SSBP1
SSNA1 SSTR3 TBL1X TBL1XR1 TCP1 TCTN1 TCTN2 TCTN3 TFAM TFB1M TFB2M TGS1 TMEM11 TMEM216 TMEM67 TNPO1 TRIP11 TTBK2 TTC21B TTC8 TUBA1A TUBA1B TUBA1C TUBA3C TUBA3E
TUBA4A TUBA8 TUBAL3 TUBB TUBB1 TUBB2A TUBB2B TUBB3 TUBB4A TUBB4B TUBB6 TUBB8 TUBB8B TUBG1 TWNK UNC119B WDR19 WDR35 YWHAE YWHAG
